positive regulation of glutamate uptake involved in transmission of nerve impulse (GO:0051951)
Mus musculus, miEAA, GO Annotations indirect mature

microRNAs (16):
mmu-miR-129-2-3p, mmu-miR-124-3p, mmu-miR-202-5p, mmu-miR-129-1-3p, mmu-miR-223-3p, mmu-miR-3064-5p, mmu-miR-329-3p, mmu-miR-362-5p, mmu-miR-712-5p, mmu-miR-331-3p, mmu-miR-26a-5p, mmu-miR-1896, mmu-miR-362-3p, mmu-miR-129-5p, mmu-miR-3085-3p, mmu-miR-3470a
